Set: RNA polymerase II activating transcription factor binding (GO:0001102)
Species: Saccharomyces cerevisiae
Database: YeastEnrichr library GO Molecular Function 2018
Set type: genes annotated to a Gene Ontology molecular function

Genes (23):
ADR1, PGD1, CBF1, SIN4, GRX3, THI3, SWI1, GRX4, MET28, GCR2, BMH1, HAP4, MOT3, MCM1, TAF12, MET32, GAL80, TAF6, SNF5, SNF2, SPT15, TAF4, GAL11
